# CSNK1E

Organism: Homo sapiens
Source: Harmonizome dataset PhosphoSitePlus Substrates of Kinases
Set type: kinase
Association: substrate-kinase associations from low-throughput or high-throughput phosphoproteomics data
Measurement: association by data aggregation

casein kinase 1, epsilon. The protein encoded by this gene is a serine/threonine protein kinase and a member of the casein kinase I protein family, whose members have been implicated in the control of cytoplasmic and nuclear processes, including DNA replication and repair. The encoded protein is found in the cytoplasm as a monomer and can phosphorylate a variety of proteins, including itself. This protein has been shown to phosphorylate period, a circadian rhythm protein. Two transcript variants encoding the same protein have been found for this gene. [provided by RefSeq, Feb 2014] (NCBI Entrez Gene Database, 1454)

Genes (17):
- PER1 (period circadian regulator 1)
- EIF4EBP1 (eukaryotic translation initiation factor 4E binding protein 1)
- LRP6 (LDL receptor related protein 6)
- DVL1 (dishevelled segment polarity protein 1)
- PPP1R1B (protein phosphatase 1 regulatory inhibitor subunit 1B)
- CSNK1E (casein kinase 1 epsilon)
- SNAI1 (snail family transcriptional repressor 1)
- TP53 (tumor protein p53)
- CDH1 (cadherin 1)
- PER2 (period circadian regulator 2)
- ZBED3 (zinc finger BED-type containing 3)
- APC (APC regulator of Wnt signaling pathway)
- DNMT1 (DNA methyltransferase 1)
- PRKD2 (protein kinase D2)
- DVL2 (dishevelled segment polarity protein 2)
- CTNNB1 (catenin beta 1)
- NCOA3 (nuclear receptor coactivator 3)

Link: http://www.ncbi.nlm.nih.gov/gene/1454
